advancedstage
Homo sapiens, Harmonizome dataset GeneRIF Biological Term Annotations

Set type: biological term
Association: gene-biological term associations from literature-supported statements describing functions of genes
Measurement: association by literature curation

Genes (67):
ACTN4, ALDH1A1, APP, AURKA, AURKB, BCL2, BIRC5, BRAF, BRCA1, BRCA2, BUB1, CAV1, CD44, CDH1, CDH2, CDKN2A, CLU, CYP19A1, EGFR, EPHA2, EPOR, ERBB2, F13A1, FADD, FGFR4,
GRPR, HDAC10, HLA-DMB, HLA-G, HMGA2, ICAM1, IFNG, IGF1, IGFBP3, IL6, ITGB3, KRAS, LIN28B, MAPK14, MCAM, MDM2, MLH1, MMP1, MMP2, MMP9, MSH2, NOS2, NRG4, NTRK1, PMS2,
PPARG, PRKAB1, PTGS2, PTK2, RELA, SERPINA5, SSTR1, SSTR5, TET2, TGFB1, TIMP2, TNF, TP53, UBE2I, VEGFA, VEGFD, ZEB2
